# mmu-miR-16-1-3p

Organism: Mus musculus
Source: RegNetwork

Targets (32):
- Ttc17 (tetratricopeptide repeat domain 17)
- Parp8 (poly (ADP-ribose) polymerase family, member 8)
- Eif4g2 (eukaryotic translation initiation factor 4, gamma 2)
- Suz12 (SUZ12 polycomb repressive complex 2 subunit)
- Ptprz1 (protein tyrosine phosphatase receptor type Z, polypeptide 1)
- Cadm1 (cell adhesion molecule 1)
- Map7d1 (MAP7 domain containing 1)
- Senp7 (SUMO1/sentrin specific peptidase 7)
- Rmdn2 (regulator of microtubule dynamics 2)
- Irf2bp2 (interferon regulatory factor 2 binding protein 2)
- E2f8 (E2F transcription factor 8)
- Grm5 (glutamate receptor, metabotropic 5)
- Hat1 (histone aminotransferase 1)
- Wapl (WAPL cohesin release factor)
- Scn8a (sodium channel, voltage-gated, type VIII, alpha)
- Cacna2d1 (calcium channel, voltage-dependent, alpha2/delta subunit 1)
- Sec14l1 (SEC14-like lipid binding 1)
- Pdia4 (protein disulfide isomerase associated 4)
- Brpf1 (bromodomain and PHD finger containing, 1)
- Sec24a (SEC24 homolog A, COPII coat complex component)
- Kat6a (K(lysine) acetyltransferase 6A)
- Pcdh7 (protocadherin 7)
- Ccn1 (cellular communication network factor 1)
- Ralyl (RALY RNA binding protein-like)
- Wrnip1 (Werner helicase interacting protein 1)
- Hspa5 (heat shock protein family A (Hsp70) member 5)
- Lhx2 (LIM homeobox protein 2)
- Bbx (bobby sox HMG box containing)
- Kmt2e (lysine (K)-specific methyltransferase 2E)
- Dtna (dystrobrevin alpha)
- Ktn1 (kinectin 1)
- Brinp3 (bone morphogenetic protein/retinoic acid inducible neural specific 3)
